Organism: Schizosaccharomyces pombe
Source: PomBase single-locus phenotype annotations

Genes whose perturbation gives this phenotype (2):
- mag2 (DNA-3-methyladenine glycosylase Mag2): mag2-D56A (amino_acid_mutation, Not assayed or wild type, Enzyme assay data) PMID:23273506
- mag1 (DNA-3-methyladenine glycosylase Mag1): mag1-H64S (amino_acid_mutation, Enzyme assay data) PMID:21960007

Phenotype: increased DNA-1,N6-ethenoadenine N-glycosylase activity
A molecular function phenotype in which the observed rate of DNA-1,N6-ethenoadenine N-glycosylase activity is increased.
Identifier: FYPO:0000695
Parent terms: is a increased catalytic activity; is a abnormal DNA-1,N6-ethenoadenine N-glycosylase activity
